# crohn disease; crohn's disease; inflammatory bowel disease, nos; inflammatory bowel diseases

Organism: Homo sapiens
Source: Harmonizome dataset GAD Gene-Disease Associations
Set type: disease
Association: gene-disease associations curated from genetic association studies
Measurement: genetic association by data aggregation from genome-wide association and other genetic association studies

disease cluster belonging to disease group immune (Genetic Association Database)

Genes (44):
PTPN22, ZNF365, IRGM, USP25, CUL2, MST1, CTLA4, SBNO2, TNFSF18, IL12B, EMSY, IL18RAP, NOD2, NKX2-3, LACC1, GATA6, TLR4, PRDM1, CCL2, TLR9, MAP3K7, SLC22A23, MROH3P, LRRK2, JAK2,
CARINH, TRIB1, ICOSLG, CCR5, TNFSF15, IL23R, BTNL2, TLR2, PTGER4, ATG16L1, PTPN2, GSDMB, GCKR, ITLN1, CDKAL1, LYRM4, STAT3, IKZF1, CCR6
